Ubiquitin carboxyl-terminal hydrolase 30 (USP30)
Therapeutic Target Database, preclinical target

Gene: USP30
Synonyms: Deubiquitinating enzyme 30; Ubiquitin thioesterase 30; Ubiquitin-specific-processing protease 30; Ub-specific protease 30
Class: Peptidase
EC number: EC 3.4.19.12
Function: Deubiquitinating enzyme tethered to the mitochondrial outer membrane that acts as a key inhibitor of mitophagy by counteracting the action of parkin (PRKN): hydrolyzes ubiquitin attached by parkin on target proteins, such as RHOT1/MIRO1 and TOMM20, thereby blocking parkin's ability to drive mitophagy. Preferentially cleaves 'Lys-6'- and 'Lys-11'-linked polyubiquitin chains, 2 types of linkage that participate in mitophagic signaling. Does not cleave efficiently polyubiquitin phosphorylated at 'Ser-65'. Acts as negative regulator of mitochondrial fusion by mediating deubiquitination of MFN1 and MFN2 (By similarity).

Drugs by highest clinical status
Preclinical: NC043
